GO term: hormone binding
Species: Mus musculus
Database: Gene Ontology annotations
Description: Binding to an hormone, a naturally occurring substance secreted by specialized cells that affect the metabolism or behavior of cells possessing functional receptors for the hormone. Hormones may be produced by the same, or different, cell as express the receptor.
Identifier: GO:0042562
Parent terms: is a binding
Child terms with annotated genes: androgen binding (4); peptide hormone binding (48); choriogonadotropin hormone binding (1); epidermal growth factor binding (3); epinephrine binding (5); adiponectin binding (3); thyroid hormone binding (6); estrogen binding (2); steroid hormone binding (7)
Aspect: molecular function
Evidence codes: IBA biological aspect of ancestor; IDA direct assay; IEA electronic annotation; IMP mutant phenotype; ISO sequence orthology; ISS sequence or structural similarity

Genes annotated directly (9):
- Npr1 (natriuretic peptide receptor 1): enables, IEA; ISO
- Lrp2 (low density lipoprotein receptor-related protein 2): enables, IBA; ISO
- Rxfp1 (relaxin/insulin-like family peptide receptor 1): enables, IDA PMID:11809971
- Mtnr1a (melatonin receptor 1A): enables, IEA; ISO
- Lhcgr (luteinizing hormone/choriogonadotropin receptor): enables, IEA
- Amhr2 (anti-Mullerian hormone type 2 receptor): enables, ISS; IEA; ISO
- Crym (crystallin, mu): enables, IMP PMID:17264173
- Npr2 (natriuretic peptide receptor 2): enables, IEA; ISO
- Abhd2 (abhydrolase domain containing 2): enables, ISS; IEA; ISO

Genes annotated directly: enables, ISO (10):
Esr2, Ghsr, Esr1, Nr3c1, Pgr, Hk3, Serpina7, Ucn2, Npr3, Mc4r

Genes annotated directly: enables, ISO; IEA (5):
Mc5r, Mc1r, Ttr, Mchr1, Calr

Further genes annotated to more specific terms (68):
Cckbr Anxa5 Adra2c Avpr1b Glp1r Ghr Pde3a Crhr1 Ednrb Oxtr Tspo Atp1a1 Gcgr Prlr Pth1r Cdh13 C2cd2l Atp1a2 Adrb3 Vipr1 Drd4 Adipor2 Sec61b Ctsh Hcrtr2
Hcrtr1 Crhbp Ramp1 Prlhr Crhr2 Galr1 Galr3 Adra2b Sult2b1 Slc39a9 Rxfp2 Ramp2 Mc3r Cmklr1 Pkm Shbg Ide Adra2a Cckar Aldh1a3 Inhba Thra Thrb Ar Fshr
Slc40a1 Galr2 Il23r Gper1 Avpr1a Calcr Insr Gipr Lepr Rela Egfr Adipor1 Pik3r1 Cmklr2 Shc1 Calcrl Ghrhr Igf1r
